Organism: Mus musculus
Source: MSigDB 2026.2.Mm, GO biological process

Members (12):
- a (nonagouti)
- Appl1 (adaptor protein, phosphotyrosine interaction, PH domain and leucine zipper containing 1)
- Atp7a (ATPase, copper transporting, alpha polypeptide)
- Cdh3 (cadherin 3)
- Gipc1 (GIPC PDZ domain containing family, member 1)
- Mc1r (melanocortin 1 receptor)
- Opn3 (opsin 3)
- Pmel (premelanosome protein)
- Pomc (pro-opiomelanocortin-alpha)
- Rab38 (RAB38, member RAS oncogene family)
- Tyrp1 (tyrosinase-related protein 1)
- Zeb2 (zinc finger E-box binding homeobox 2)

Set: GOBP_POSITIVE_REGULATION_OF_SECONDARY_METABOLITE_BIOSYNTHETIC_PROCESS
positive regulation of secondary metabolite biosynthetic process
Exact source: GO:1900378
